Guide to Pharmacology Chemical Ligands of Receptors
Organism: Homo sapiens
Source: Harmonizome
Chemical ligand-receptor interactions curated by experts

[125I]triptorelin: GNRHR
[125I]GR231118: NPY1R, NPY4R
3-bromo-7NI: NOS1
[3H]Ro 63-0563: HTR6
(±)-cis-2-CAMP: GABRR1, GABRR2, GABRR3
(3R 5S 6E)-7-[4-(4-fluorophenyl)-1 2-bis(propan-2-yl)-1H-pyrrol-3-yl]-3 5-dihydroxyhept-6-enoate: HMGCR
[125I]PYY-(3-36) (human): NPY2R
[3H]SSR149415: AVPR1B
[Ava9 10 Ava14 15]-Ac-hMCH6-16-NH2: MCHR1, MCHR2
[125I][Ala1 3 11 15]ET-1: EDNRB
[Ile5]PTHrP-(1-36): PTH2R
[Ala1 3 11 15]ET-1: EDNRB
[125I]angiotensin-(1-7): MAS1
[D-Trp12]PTH-(7-34) (bovine): PTH1R, PTH2R
[3H]LY341495: GRM2, GRM3, GRM6, GRM7
(E)-N-[(3E)-4 8-dimethylnona-3 7-dien-1-yl]-N-methyl-N'-[(2E 6E)-3 7 11-trimethyldodeca-2 6 10-trien-1-yl]methenimidamide: FDFT1
[Ile5 Trp23]PTHrP-(5-36): PTH1R, PTH2R
[125I]L703 606: TACR1
[PP1-17 Ala31 Aib32]NPY (human): NPY5R
[125I]ABOPX: ADORA2B
[125I]CHIPS: FPR1
[3H](+)-isradipine: CACNA1C, CACNA1D, CACNA1S
[125I]CX3CL1 (human): CX3CR1
[125I]ET-1: EDNRA, EDNRB
TEI-9647: VDR
[3H]CGS23131: LTB4R
[3H]ramatroban: PTGDR2
[3H]hemicholinium-3: SLC5A7
MRE-269: PTGIR
[3H]LTD4: CYSLTR1, CYSLTR2
